Transcription factor: IKZF2 (IKAROS family zinc finger 2)
Species: Homo sapiens
Database: ChEA3 tissue library, urinary
Content: genes co-expressed with the factor in samples of this tissue

Co-expressed genes (300):
RP5-1049G16.4, ARHGAP32, TRAK1, FER1L4, ATP8B1, RP11-507K12.1, ZNF440, SERINC5, CCSER1, TMEM154, CRIPTOP5, CYP4F12, TMC7, BNIP3P8, RPL37P1, PTK6, BNIP3P39, TBX3, SDR42E1, MAST4, BTBD16, DGKH, POF1B, RP11-332O19.2, USP31,
SAMD12, NDUFS5P1, ARFGEF3, RP11-420A21.1, RP1-95L4.2, CDC42EP3P1, RP1-315G1.1, RP11-255H23.2, REL, ST3GAL5, DENND2D, AC006461.2, RP11-32A1.2, ZNF552, PPFIBP2, EHF, ADAD1P2, TMPRSS4, ZNF737, BRWD1P3, ZNF626, NIPAL2, SORL1, CYP19A1, MAP3K5,
SIDT1, ENTPD3, FAM174B, ANKMY1, BNIP3P25, ACP6, ZNF75BP, CTNND1, SGPL1, AC091492.2, ARID1B, ADAM10, OMG, ARAP2, BCAS1, RP11-22B10.3, SLC14A1, ZNF91, DDI2, RABGAP1L, PIK3C2B, LCOR, TRERF1, FRY, ANKRD50,
TP63, KLF5, NADSYN1, UGT1A13P, SLC68A2P, CROT, RPS27P1, KB-1562D12.2, BNIP3P26, BNIP3P24, ACOXL, CYP4Z2P, SH3TC2, DDX18P5, CENPUP2, DUOXA1, TANC2, PPARG, ZNF846, ARFGEF1, RP11-354B3.1, AHR, ZDHHC20, SPG11, RP11-556O9.4,
RP11-8L18.3, RAPGEFL1, ZDHHC13, TC2N, HECTD2, GAPDHP42, ZNF321P, INPP4B, KARS1P1, GS1-165B14.2, CYB5R2, OXR1, VPS13D, NPAS2, KRTAP5-7, SNX31, RPL9P30, CMYA5, TATDN2P2, SPATA31G1, TET2, FAT1, MCTP2, FRG1KP, LNPEP,
RP11-22C11.1, PCED1CP, AC006539.3, CAST, POLR2J2, CTD-2062A1.2, BNIP3P10, RP11-631M21.7, GRHL2, MARCKSL1P1, TMEM184A, SACK1F, ERBB3, AGO4, ATF7IP2, NPEPPS, NCOA3, ELK4, BRI3BPP1, KB-1562D12.3, WDR74, ZNF33BP1, ZNF808, SLC25A39P1, ACER2,
AC013410.1, PSMD10P1, SMG1, BNIP3P42, DHRS2, LONP2, BICDL2, PGAP1, MAPK10, NF1, OR7A19P, SPDYE16, RPS12P26, RP11-386M24.5, IQANK1, SLC38A2, MAML3, LY75, TMEM87B, PADI3, COX6CP14, TMEM63A, CD46, RP11-123C21.2, ZNF528,
OSBPL2, RP11-393I2.2, ZNF562, RELCH, ADGB, LYPD6B, DTX4, TRIM38, ZFC3H1, BLTP1, CTD-2024I7.1, RP11-351O1.4, RNF213, ATOSA, BLCAP, VPS13C, ICA1, INPP4A, FSTL4, COX6CP18, ZNF561, MEAK7, RP11-180P8.4, EVPL, VPS13B,
BRAF, NT5C2, KRTAP5-9, SLITRK6, LIMD1, KLF3, OR5P2, GPD2, MARK3P1, TNFAIP2, PLEKHA7, RP11-108A14.2, AP000769.1, SMAD3, TMEM181, RP11-533K9.3, ZNF493, STON2, ZNF586, BNIP3P16, KRR1P1, RP11-995C19.2, ZNF439, ARL4AP1, VSIG2,
PTK2, ACSM6, ZNF436, MR1, ETV6, RALGAPB, IRS1, RP11-56B16.1, BMP3, RP1-37M3.8, HLA-DQA1, ZNF708, RP11-420B22.2, ZNF107, MST1R, TIGD1, TBL1XR1, ARHGAP27, SYT8, ZNF799, GSDMB, NAALADL2, BROX, VWA8, HAS3,
HSPE1P11, FAM110C, AP000350.6, KMT2C, RP11-274B21.1, ZNF486, DUOX1, ACTR3C, RWDD4P1, SACK1B, OR5P3, ACOX3, JMJD7-PLA2G4B, NFAT5, GAREM1, USP34, SPDYE8, CRACR2A, RPL18P10, PATJ, EMP2, RP11-295B17.6, FSIP2, SH2D4A, SPOCD1,
ZNF66, ZNF682, INAVA, ZBTB7C, TNNI2, B4GALNT2, BNIP3P40, POU5F2, ABRA, SMG1P1, DGKA, AAK1, FOXA1, RALGAPA2, SLX4IP, RP11-295K3.1, RP11-705C15.2, TSHZ2, POC1B, LPA, RNF113B, RP11-269G24.8, RP11-420K14.6, GJB7, RP11-829H16.5
